Organism: Drosophila melanogaster
Source: FlyEnrichr library GO Biological Process GeneRIF Predicted zscore
Set type: genes predicted for the term from their co-expression with genes already linked to it

Genes (55):
Wdr62, beta-Spec, PKD, wit, Sema2b, ths, Ace, vari, Lrrk, rg, Nf1, stmA, unc-104, Sik2, rdgB, esn, dally, Khc-73, siz, Fbxl4, Blimp-1, Cad96Ca, ewg, Ncc69, Cadps,
scrib, Cow, Pkn, futsch, tsl, 18w, Egfr, Shal, shot, modSP, unc-13, Dys, lap, Syt4, wnd, Syn, bchs, Dad, PlexB, dlg1, crb, Cds, Pcf11, Nrx-IV, Lar,
sdt, Mhcl, Dab, Nep3, norpA

Set: eye photoreceptor cell development (GO:0042462)
